Organism: Gallus gallus
Source: miEAA, miRBase Pubmed precursor

microRNAs (15):
gga-mir-92-2, gga-mir-190b, gga-mir-96, gga-mir-203b, gga-mir-125b-1, gga-mir-210a, gga-mir-33-2, gga-mir-26a-2, gga-mir-19b-2, gga-mir-9-3, gga-mir-363, gga-mir-338, gga-mir-182, gga-mir-1388a, gga-mir-145

microRNA set: 24798503
